DG(14:1n5/0:0/22:5n6)
Homo sapiens, Harmonizome dataset HMDB Metabolites of Enzymes

Link: http://www.hmdb.ca/metabolites/HMDB56149
Set type: metabolite
Association: protein-metabolite associations by manual literature curation
Measurement: association by literature curation

Genes (108):
- AGK (acylglycerol kinase)
- AKAP13 (A-kinase anchoring protein 13)
- ARAF (A-Raf proto-oncogene, serine/threonine kinase)
- ARHGAP29 (Rho GTPase activating protein 29)
- ARHGAP45 (Rho GTPase activating protein 45)
- ARHGEF2 (Rho/Rac guanine nucleotide exchange factor 2)
- ARHGEF28 (Rho guanine nucleotide exchange factor 28)
- AWAT1 (acyl-CoA wax alcohol acyltransferase 1)
- AWAT2 (acyl-CoA wax alcohol acyltransferase 2)
- BRAF (B-Raf proto-oncogene, serine/threonine kinase)
- CDC42BPA (CDC42 binding protein kinase alpha)
- CDC42BPB (CDC42 binding protein kinase beta)
- CDC42BPG (CDC42 binding protein kinase gamma)
- CDIPT (CDP-diacylglycerol--inositol 3-phosphatidyltransferase)
- CDS1 (CDP-diacylglycerol synthase 1)
- CDS2 (CDP-diacylglycerol synthase 2)
- CEL (carboxyl ester lipase)
- CHPT1 (choline phosphotransferase 1)
- CIT (citron rho-interacting serine/threonine kinase)
- DAGLA (diacylglycerol lipase alpha)
- DAGLB (diacylglycerol lipase beta)
- DEF8 (differentially expressed in FDCP 8 homolog)
- DGAT1 (diacylglycerol O-acyltransferase 1)
- DGAT2 (diacylglycerol O-acyltransferase 2)
- DGAT2L6 (diacylglycerol O-acyltransferase 2 like 6)
- DGKA (diacylglycerol kinase alpha)
- DGKB (diacylglycerol kinase beta)
- DGKD (diacylglycerol kinase delta)
- DGKE (diacylglycerol kinase epsilon)
- DGKG (diacylglycerol kinase gamma)
- DGKH (diacylglycerol kinase eta)
- DGKI (diacylglycerol kinase iota)
- DGKK (diacylglycerol kinase kappa)
- DGKQ (diacylglycerol kinase theta)
- GAL3ST1 (galactose-3-O-sulfotransferase 1)
- GMIP (GEM interacting protein)
- KSR1 (kinase suppressor of ras 1)
- KSR2 (kinase suppressor of ras 2)
- LIPC (lipase C, hepatic type)
- LIPE (lipase E, hormone sensitive type)
- LIPF (lipase F, gastric type)
- LIPG (lipase G, endothelial type)
- LPL (lipoprotein lipase)
- MOGAT1 (monoacylglycerol O-acyltransferase 1)
- MOGAT2 (monoacylglycerol O-acyltransferase 2)
- MOGAT3 (monoacylglycerol O-acyltransferase 3)
- MYO9B (myosin IXB)
- PCYT1A (phosphate cytidylyltransferase 1A, choline)
- PGS1 (phosphatidylglycerophosphate synthase 1)
- PITPNM1 (phosphatidylinositol transfer protein membrane associated 1)
- PLCB1 (phospholipase C beta 1)
- PLCB2 (phospholipase C beta 2)
- PLCB3 (phospholipase C beta 3)
- PLCB4 (phospholipase C beta 4)
- PLCD1 (phospholipase C delta 1)
- PLCD3 (phospholipase C delta 3)
- PLCD4 (phospholipase C delta 4)
- PLCE1 (phospholipase C epsilon 1)
- PLCG1 (phospholipase C gamma 1)
- PLCG2 (phospholipase C gamma 2)
- PLCH1 (phospholipase C eta 1)
- PLCH2 (phospholipase C eta 2)
- PLCZ1 (phospholipase C zeta 1)
- PLEKHM1 (pleckstrin homology and RUN domain containing M1)
- PLEKHM3 (pleckstrin homology domain containing M3)
- PLPP1 (phospholipid phosphatase 1)
- PLPP2 (phospholipid phosphatase 2)
- PLPP3 (phospholipid phosphatase 3)
- PNLIP (pancreatic lipase)
- PNLIPRP1 (pancreatic lipase related protein 1)
- PNLIPRP2 (pancreatic lipase related protein 2 (gene/pseudogene))
- PNLIPRP3 (pancreatic lipase related protein 3)
- PNPLA2 (patatin like domain 2, triacylglycerol lipase)
- PNPLA3 (patatin like domain 3, 1-acylglycerol-3-phosphate O-acyltransferase)
- PNPLA4 (patatin like domain 4, phospholipase and triacylglycerol lipase)
- PRKCA (protein kinase C alpha)
- PRKCB (protein kinase C beta)
- PRKCD (protein kinase C delta)
- PRKCE (protein kinase C epsilon)
- PRKCG (protein kinase C gamma)
- PRKCH (protein kinase C eta)
- PRKCI (protein kinase C iota)
- PRKCQ (protein kinase C theta)
- PRKCZ (protein kinase C zeta)
- PRKD1 (protein kinase D1)
- PRKD2 (protein kinase D2)
- PRKD3 (protein kinase D3)
- RAF1 (Raf-1 proto-oncogene, serine/threonine kinase)
- RAPGEF2 (Rap guanine nucleotide exchange factor 2)
- RASGRP1 (RAS guanyl releasing protein 1)
- RASGRP2 (RAS guanyl releasing protein 2)
- RASGRP4 (RAS guanyl releasing protein 4)
- RASSF1 (Ras association domain family member 1)
- ROCK1 (Rho associated coiled-coil containing protein kinase 1)
- ROCK2 (Rho associated coiled-coil containing protein kinase 2)
- SGMS1 (sphingomyelin synthase 1)
- SGMS2 (sphingomyelin synthase 2)
- SLC27A1 (solute carrier family 27 member 1)
- STAC3 (SH3 and cysteine rich domain 3)
- TNS2 (tensin 2)
- TRPC3 (transient receptor potential cation channel subfamily C member 3)
- TRPC6 (transient receptor potential cation channel subfamily C member 6)
- TRPC7 (transient receptor potential cation channel subfamily C member 7)
- UNC13A (unc-13 homolog A)
- UNC13B (unc-13 homolog B)
- UNC13C (unc-13 homolog C)
- VAV2 (vav guanine nucleotide exchange factor 2)
- VAV3 (vav guanine nucleotide exchange factor 3)
